PMC7314530-aba3231 Table S3.xlsx-HALLMARK P53 PATHWAY-GENE SYMBOL TP53
Homo sapiens, Enrichr library Rummagene transcription factors

Study: PMC7314530
Set type: gene sets mined from supplementary tables of open-access papers
Resource: https://rummagene.com/

Genes (193):
ABAT, ABCC5, ABHD4, ACVR1B, ADA, AEN, AK1, ALOX15B, ANKRA2, APAF1, APP, ATF3, BAIAP2, BAK1, BAX, BLCAP, BMP2, BTG1, BTG2, CASP1, CCND2, CCND3, CCNG1, CCNK, CCP110,
CD81, CD82, CDH13, CDK5R1, CDKN1A, CDKN2A, CDKN2AIP, CDKN2B, CEBPA, CGRRF1, CLCA2, CSRNP2, CTSD, CTSF, CYFIP2, DCXR, DDB2, DDIT3, DDIT4, DEF6, DGKA, DNTTIP2, DRAM1, EI24, EPHA2,
EPHX1, EPS8L2, ERCC5, F2R, FAM162A, FAS, FBXW7, FDXR, FGF13, FOS, FOXO3, FUCA1, GADD45A, GLS2, GM2A, GPX2, HBEGF, HDAC3, HEXIM1, HINT1, HMOX1, HRAS, HSPA4L, IER3, IER5,
IL1A, INHBB, IP6K2, IRAG2, IRAK1, ISCU, ITGB4, JAG2, JUN, KIF13B, KLF4, KLK8, KRT17, LDHB, LIF, MAPKAPK3, MDM2, MKNK2, MXD1, MXD4, NDRG1, NHLH2, NINJ1, NOL8, NOTCH1,
NUDT15, NUPR1, OSGIN1, PCNA, PDGFA, PERP, PHLDA3, PIDD1, PITPNC1, PLK2, PLK3, PLXNB2, PMM1, POLH, POM121, POM121B, POM121C, PPM1D, PPP1R15A, PRKAB1, PRMT2, PROCR, PTPN14, PTPRE, RAB40C,
RAD51C, RAD9A, RALGDS, RAP2B, RB1, RCHY1, RETSAT, RGS16, RHBDF2, RNF19B, RPL18, RPS12, RPS27L, RRAD, RRP8, RXRA, S100A10, S100A4, SAT1, SDC1, SEC61A1, SERPINB5, SERTAD3, SESN1, SFN,
SLC19A2, SLC35D1, SLC3A2, SLC7A11, SOCS1, SP1, SPHK1, ST14, STEAP3, STOM, TAP1, TAX1BP3, TCHH, TCN2, TGFA, TGFB1, TM4SF1, TM7SF3, TNFSF9, TNNI1, TOB1, TP53, TP63, TPD52L1, TPRKB,
TRAF4, TRAFD1, TRIAP1, TRIB3, TSC22D1, TSPYL2, TXNIP, UPP1, VAMP8, VDR, VWA5A, WRAP73, WWP1, XPC, ZBTB16, ZFP36L1, ZMAT3, ZNF365
